GeneRIF Biological Term Annotations
Organism: Homo sapiens
Source: Harmonizome
Statements describing functions of genes distilled from biomedical publications

trisomies: ADAM12, NEUROD2, PAPPA, SOX11
icil1ra1: IL1A, IL1R1, IL1RN
phosphoinositidesynthesizing: PIP5K1C, SRC
adss: ADSS2, ATM
  adenylosuccinate synthase. This gene encodes the enzyme adenylosuccinate synthetase which catalyzes the first committed step in the conversion of inosine monophosphate to adenosine monophosphate. A pseudogene of this gene is found on chromosome 17.[provided by RefSeq, Nov 2010] (NCBI Entrez Gene Database, 159)
homodimerforming: CASP3, CASP7
c143ga: HPRT1, SEM1
paragonist: F2R, F2RL1, F3
erf3gspt1: GSPT1, RNASEL
unassociated: ATL1, COL1A2, SPAST, VHL, WT1
disarms: F2, F2R
stambpl1: NFKB1, STAMBPL1
  STAM binding protein-like 1.  (NCBI Entrez Gene Database, 57559)
cox6b: COX4I1, COX6A1, COX6B1, COX6C, COX7A1
trpc5trpm3: SIGMAR1, TRPC5, TRPM3
eddddb1vprbp: DDB1, DYRK2, TERT, UBR5, DCAF1
kctd6: ANK1, KCTD6, OBSCN
  potassium channel tetramerization domain containing 6.  (NCBI Entrez Gene Database, 200845)
cpaf: CXCL8, IL1B, KCNK3, NECTIN1, RELA
hlab8drb103: HLA-DQB1, HLA-DRB1
esetsetdb1: ATF7IP, SETDB1
sstr2sstr5induced: CTNNB1, GSK3B
bhc80: KDM1A, PHF21A, REST
ihpk2: IP6K2, MAP3K7, TRAF2
photoreactive: FXN, ISCU
gabrr2: GABRR1, GABRR2
  gamma-aminobutyric acid (GABA) A receptor, rho 2. GABA is the major inhibitory neurotransmitter in the mammalian brain where it acts at GABA receptors, which are ligand-gated chloride channels. The protein encoded by this gene is a member of the rho subunit family and is a component of the GABA receptor complex. [provided by RefSeq, Jul 2008] (NCBI Entrez Gene Database, 2570)
zxdc1: BCL6, CCL2, ZXDC
wwp2c: SMAD2, SMAD3, SMAD7, WWP2
cideb: CIDEB, PPARGC1A
  cell death-inducing DFFA-like effector b.  (NCBI Entrez Gene Database, 27141)
ccv: CSNK2A1, FCHO1
sculpt: DYSF, MYOF, OTOF
brg1mediated: NR3C1, SMARCA4, TRIM22
asn110: ERCC1, XPA
